decreased small intestine length
Mus musculus, Mouse Genome Informatics, Mammalian Phenotype annotations of single-gene genotypes

reduced length of the portion of the digestive tube between the stomach and the cecum, consisting of the duodenum, ileum and jejunum

Identifier: MP:0013958
Synonyms: reduced small intestine length; short small intestine
Parent terms: is a decreased intestine length; is a abnormal small intestine length

Genes whose perturbation gives this phenotype (2):
- Hecw2 (HECT, C2 and WW domain containing E3 ubiquitin protein ligase 2): Hecw2<tm1.1Fhe>/Hecw2<tm1.1Fhe> PMID:25555806
- Thra (thyroid hormone receptor alpha): Thra<tm1Jas>/Thra<tm1Jas> PMID:9927422
